# XPA (XPA, DNA damage recognition and repair factor)

Organism: Homo sapiens
Source: ChEA3 tissue library, cervix
Content: genes co-expressed with the factor in samples of this tissue

Co-expressed genes (300):
CDNF, LRRC39, AC007899.3, RP11-841C19.1, RP11-665C16.1, RP11-278C7.1, RNF214, OR4A14P, AC104843.3, ZDHHC22, HMGB1P41, RPS3AP24, RP11-397P13.7, UQCRBP1, RPL12P29, TRMT61B, RP11-129B9.1, RPL12P27, FTOP1, EIF2S2P2, EEF1B2P1, PLA2G5, RP11-1060J15.5, AC005019.2, RP11-63E16.1,
CTA-440B3.1, RPS11P7, ZNF221, RPL12P26, ZNF807P, RP11-213G2.5, RPS26P3, HMGB1P9, RP11-1036F1.1, RP11-110J1.2, RP3-375P9.2, SULT6B1, CLEC4F, FTLP5, RP11-348M3.2, RPS15AP17, RP11-5P22.1, LARP1B, H3P12, RPL15P20, PCMTD1P2, RPL10AP5, RPS6P2, UPK3A, OR2C1,
CTD-3066C23.1, FABP5P11, NIFKP2, ACTR3P2, MYL6P5, ARF4P1, RPL23AP63, RPL23AP22, RP11-94D20.1, ZNF209P, CAP1P2, RPL32P31, LOXHD1, RP11-353H3.1, HSPA8P9, UQCRFS1P2, SLC25A5P5, ANP32AP1, ZNF510, DDX11L9, NPM1P30, RP11-570G20.1, NOC2LP2, CNOT6LP1, UBE2QL1,
TMEM210, FO538757.2, ADPRM, RPS7P3, EN2, AL353662.1, RP11-458I7.1, ZNF484, CTD-2192J16.20, SLC10A7, SNX24, ZFY, CENPS-CORT, KCNAB1, RP11-6C10.1, TGS1, TRIM71, ZNF441, RP11-331F4.4, RP11-365H23.1, RP3-340H11.2, TBC1D19, RPL6P12, KLHL20, ATG4A,
BLOC1S5, MTNAP1, RPL7P25, RAD17, PSMB3P2, RP13-926M18.1, HTATSF1P2, AC006539.2, RPL11P5, RPSAP21, RP11-371E8.4, TFF2, HYAL4, SEZ6, SEC14L3, RPL12P19, OSR1, SLC6A4, CDIN1, VRTN, CLPX, FAHD2CP, RP3-334F4.2, TDRD3, EEF1AKMT2,
RP5-1068B5.1, RP11-334L9.1, TM4SF5, LTV1, KBTBD3, ARHGAP6, KIAA1586, RPL6P30, SLC9B1, ETFRF1, RP11-697N18.1, C2orf69, RPS15AP12, DDX10, RP11-159H3.1, RP9, RPL6, RP11-3K24.3, PGGT1B, MTM1, TPO, DPP10, YIPF1, STAG3L4, RPL21P123,
AL590235.1, PGBD2, CBR4, TADA1, SLC25A26, TPK1, RP11-1396O13.2, RP11-296O14.1, PPWD1, PTMAP3, PPP2R5A, CTD-2410N18.1, MAP3K7, RHOT1, RP11-64K12.1, ZBTB14, ALG6, TMEM218, CD207, UFL1, RP11-323I15.2, RGN, GIN1, BRD7, CTA-85E5.6,
RP11-58A11.2, CYP7A1, RP11-715J22.1, RPL30P14, TAF9BP1, PTMAP1, RP11-259F16.3, ZNF749, SLC5A12, RP11-849F2.10, RPS4XP14, RALGAPA1P1, CNST, SLC5A2, TNFSF18, HPGDS, AC073900.4, ITGB7, LRCH1, PARS2, FBXO38, ANKRD49, RP11-558O12.1, BRD10, CCDC77,
PIGC, GNPAT, FUCA1, ZNF180, IL22RA2, GUF1, FGFR1OP2, RP11-356O24.1, MTF2, ZNF45, DDIAS, SNRNP48, SERF1B, TRMT13, NCR1, SHLD2P1, ZNF691, MBIP, RNF7, LYSMD3, RPL36AP41, PRIMPOL, CASD1, COIL, DCAF6,
SAXO6, MAP7D3, ZNF33A, PTER, HNRNPLL, GAPDHP14, TMEM267, MRPL19, ANKRD26, ASF1A, EFCAB7, SS18, TSNAX, ACOT4, ARHGEF3, SENP6, EXOSC3, SLC25A14, SASS6, PSIP1, RABEP1, TCAIM, URI1, ZNF680, ZNF189,
HAUS1, CHEK2, APOBEC3H, RIOK1, BORCS7, TSEN15, EDEM3, CCZ1, RWDD3, CTD-2132N18.3, TRPM6, NFYB, PRIM1, RP11-219I21.1, TBP, TNFRSF8, MTRF1, ZNF425, ZBTB33, MND1, C1orf216, TENT4B, ETAA1, RAVER2, MT1L,
SNX13, ASB7, ZBTB26, USP25, APOF, TTC27, LSM11, CIAO2A, RP11-346C16.4, TRDMT1, UPF3B, YEATS4, AUH, ZZZ3, SAMD8, BET1, SMC3, MOSPD2, ZNF136, NAT1, ZNF157, ZFAND1, ARL5A, POFUT3, PHIP
